medulla oblongata marginal layer
Mus musculus, Alliance of Genome Resources curated wild-type expression

Identifier: EMAPA:32852
Parent terms: part of medulla oblongata lateral wall
Aspect: anatomical structure

Genes expressed here (4):
- P2rx3 (purinergic receptor P2X, ligand-gated ion channel, 3): (TS22, immunohistochemistry) PMID:12351197
- Wwox (WW domain-containing oxidoreductase): (TS20, immunohistochemistry) PMID:15026124
- Postn (periostin, osteoblast specific factor): (TS20, immunohistochemistry) PMID:18040074
- Cntn2 (contactin 2): (TS20, immunohistochemistry) PMID:8089271
